Organism: Sus scrofa
Source: Gene Ontology annotations
Aspect: biological process
Evidence codes: IBA biological aspect of ancestor; IEA electronic annotation; ISS sequence or structural similarity

Genes annotated directly (5):
- CFAP221 (cilia and flagella associated protein 221): involved in, IBA
- DNAAF3 (dynein axonemal assembly factor 3): involved in, IBA; IEA
- MCIDAS (multiciliate differentiation and DNA synthesis associated cell cycle protein): involved in, ISS; IBA; IEA
- RSPH9 (radial spoke head component 9): involved in, IBA
- ZMYND10 (zinc finger MYND-type containing 10): involved in, IBA; IEA

Genes annotated directly: involved in, IEA (5):
DNAAF1 DNAAF11 ENKD1 FOXJ1 SPAG17

Further genes annotated to more specific terms (36):
ARMC12, CFAP97D1, VDAC3, CEP131, GK2, DNAH12, CFAP206, DNAH1, CFAP43, IFT81, DRC9, CCDC146, LRRC46, ZMYND12, TPGS1, DZIP1, CFAP157, DNAH3, PFN4, DRC7, CFAP44, CCDC181, TBC1D21, TTLL1, DNALI1,
CFAP54, CFAP61, CFAP20, BBOF1, CFAP58, TTLL5, RSPH6A, MEIG1, MNS1, CFAP65, SPEF2

GO term: motile cilium assembly
The aggregation, arrangement and bonding together of a set of components to form a motile cilium.
Identifier: GO:0044458
Parent terms: is a cilium assembly
Child terms with annotated genes: sperm flagellum assembly (36)
